# bacterial-type flagellum filament cap

Organism: Pseudomonas aeruginosa PAO1
Source: Gene Ontology annotations
Aspect: cellular component
Evidence codes: IBA biological aspect of ancestor; IDA direct assay; IEA electronic annotation

The proteinaceous structure at the distal tip of the bacterial-type flagellar filament.

Genes annotated directly (1):
- fliD (B-type flagellar hook-associated protein): is active in, IBA | located in, IDA PMID:9488388; IEA

Identifier: GO:0009421
Synonyms: flagellar filament cap; flagellin-based flagellum filament cap
Parent terms: is a cellular anatomical structure; part of bacterial-type flagellum filament
